# impulse

Organism: Homo sapiens
Source: Harmonizome dataset GeneRIF Biological Term Annotations
Set type: biological term
Association: gene-biological term associations from literature-supported statements describing functions of genes
Measurement: association by literature curation

Genes (9):
SLC6A4 DRD3 MAPT CNR1 GJD3 GRIN2B HTR2A GRN SNCA
